Organism: Homo sapiens
Source: Enrichr library Rummagene signatures
Set type: gene sets mined from supplementary tables of open-access papers
Resource: https://rummagene.com/

Labelled down (63):
- ABHD5 (abhydrolase domain containing 5, lysophosphatidic acid acyltransferase)
- ADAMDEC1 (ADAM like decysin 1)
- ANPEP (alanyl aminopeptidase, membrane)
- AXDND1 (axonemal dynein light chain domain containing 1)
- BMAL1 (basic helix-loop-helix ARNT like 1)
- CCL2 (C-C motif chemokine ligand 2)
- CCNG2 (cyclin G2)
- CELA3A (chymotrypsin like elastase 3A)
- CELA3B (chymotrypsin like elastase 3B)
- CLCA1 (chloride channel accessory 1)
- CYP2C18 (cytochrome P450 family 2 subfamily C member 18)
- DEFB1 (defensin beta 1)
- DNAI4 (dynein axonemal intermediate chain 4)
- ETNK1 (ethanolamine kinase 1)
- EVI2A (ecotropic viral integration site 2A)
- FGFR2 (fibroblast growth factor receptor 2)
- GPR34 (G protein-coupled receptor 34)
- GRAMD1C (GRAM domain containing 1C)
- GSTA1 (glutathione S-transferase alpha 1)
- GSTA2 (glutathione S-transferase alpha 2)
- GSTA3 (glutathione S-transferase alpha 3)
- GSTA5 (glutathione S-transferase alpha 5)
- HAPLN1 (hyaluronan and proteoglycan link protein 1)
- HEPACAM2 (HEPACAM family member 2)
- HINT1 (histidine triad nucleotide binding protein 1)
- HPGD (15-hydroxyprostaglandin dehydrogenase)
- HSD3B1 (hydroxy-delta-5-steroid dehydrogenase, 3 beta- and steroid delta-isomerase 1)
- HSD3B2 (hydroxy-delta-5-steroid dehydrogenase, 3 beta- and steroid delta-isomerase 2)
- ITLN1 (intelectin 1)
- ITLN2 (intelectin 2)
- JCHAIN (joining chain of multimeric IgA and IgM)
- KLK1 (kallikrein 1)
- LRRC31 (leucine rich repeat containing 31)
- MEP1B (meprin A subunit beta)
- MESP1 (mesoderm posterior bHLH transcription factor 1)
- MS4A8 (membrane spanning 4-domains A8)
- NDRG1 (N-myc downstream regulated 1)
- NEUROD1 (neuronal differentiation 1)
- NIPSNAP3A (nipsnap homolog 3A)
- NIPSNAP3B (nipsnap homolog 3B)
- NLN (neurolysin)
- NR1H4 (nuclear receptor subfamily 1 group H member 4)
- NTN3 (netrin 3)
- NXPE2 (neurexophilin and PC-esterase domain family member 2)
- PANK3 (pantothenate kinase 3)
- PBLD (phenazine biosynthesis like protein domain containing)
- PTPRR (protein tyrosine phosphatase receptor type R)
- RAB6B (RAB6B, member RAS oncogene family)
- SFXN1 (sideroflexin 1)
- SLC16A1 (solute carrier family 16 member 1)
- SLC23A3 (solute carrier family 23 member 3)
- SLC25A24 (solute carrier family 25 member 24)
- SLC37A2 (solute carrier family 37 member 2)
- SLC38A4 (solute carrier family 38 member 4)
- SLC3A1 (solute carrier family 3 member 1)
- SLC4A10 (solute carrier family 4 member 10)
- SLC51A (solute carrier family 51 member A)
- SPINK2 (serine peptidase inhibitor Kazal type 2)
- TDP2 (tyrosyl-DNA phosphodiesterase 2)
- TRHDE (thyrotropin releasing hormone degrading enzyme)
- UGT2A3 (UDP glucuronosyltransferase family 2 member A3)
- XCL1 (X-C motif chemokine ligand 1)
- XCL2 (X-C motif chemokine ligand 2)

Set: PMC4023701-1476-4598-13-46-S1.xls-Trend DOWN-MB
Study: PMC4023701
